Factor: CG1529 (uncharacterized protein)
Species: Drosophila melanogaster
Database: GTRD 18.06
Method: at least one ChIP-seq meta-cluster of the factor in the promoter, -1000 to +100 bp from the transcription start site

Bound genes (34):
- Tsp5D (Tetraspanin 5D)
- CG32243 (uncharacterized protein)
- CG13501 (uncharacterized protein)
- Eglp1 (Entomoglyceroporin 1)
- Veneno (veneno)
- eIF2Bbeta (eukaryotic translation initiation factor 2B subunit beta)
- CG10332 (uncharacterized protein)
- CG11357 (uncharacterized protein)
- sick (sickie)
- Kal1 (Kallmann syndrome 1)
- Ac13E (Adenylyl cyclase 13E)
- yin (yin)
- lncRNA:CR31840 (long non-coding RNA:CR31840)
- asRNA:CR44512 (antisense RNA:CR44512)
- CG13933 (uncharacterized protein)
- CG45064 (uncharacterized protein)
- org-1 (optomotor-blind-related-gene-1)
- Ugalt (UDP-galactose transporter)
- CG4829 (uncharacterized protein)
- CG45065 (uncharacterized protein)
- mir-9378 (mir-9378 stem loop)
- PolD2 (DNA polymerase delta subunit 2)
- bbg (big bang)
- IM18 (Immune induced molecule 18)
- fkh (fork head)
- CG7963 (uncharacterized protein)
- Obp99b (Odorant-binding protein 99b)
- px (plexus)
- lncRNA:CR43126 (long non-coding RNA:CR43126)
- CG5541 (uncharacterized protein)
- lncRNA:CR34335 (long non-coding RNA:CR34335)
- Mal-A5 (Maltase A5)
- CG2930 (uncharacterized protein)
- Kank (kank)
